carboxylic acid transport
Homo sapiens, Harmonizome dataset GO Biological Process Annotations 2023

The directed movement of carboxylic acids into, out of or within a cell, or between cells, by means of some agent such as a transporter or pore. Carboxylic acids are organic acids containing one or more carboxyl (COOH) groups or anions (COO-). (Gene Ontology, GO_0046942)

Link: http://amigo.geneontology.org/amigo/term/GO_0046942
Set type: biological process
Association: gene-biological process associations from curated gene annotations
Measurement: association by literature curation

Genes (54):
- ABCB1 (ATP binding cassette subfamily B member 1)
- ABCC1 (ATP binding cassette subfamily C member 1 (ABCC1 blood group))
- PDPN (podoplanin)
- PSAP (prosaposin)
- SLC13A3 (solute carrier family 13 member 3)
- SLC16A1 (solute carrier family 16 member 1)
- SLC16A10 (solute carrier family 16 member 10)
- SLC16A11 (solute carrier family 16 member 11)
- SLC16A12 (solute carrier family 16 member 12)
- SLC16A13 (solute carrier family 16 member 13)
- SLC16A14 (solute carrier family 16 member 14)
- SLC16A2 (solute carrier family 16 member 2)
- SLC16A3 (solute carrier family 16 member 3)
- SLC16A4 (solute carrier family 16 member 4)
- SLC16A5 (solute carrier family 16 member 5)
- SLC16A6 (solute carrier family 16 member 6)
- SLC16A7 (solute carrier family 16 member 7)
- SLC16A8 (solute carrier family 16 member 8)
- SLC16A9 (solute carrier family 16 member 9)
- SLC17A5 (solute carrier family 17 member 5)
- SLC1A4 (solute carrier family 1 member 4)
- SLC1A5 (solute carrier family 1 member 5)
- SLC1A7 (solute carrier family 1 member 7)
- SLC25A10 (solute carrier family 25 member 10)
- SLC25A29 (solute carrier family 25 member 29)
- SLC36A1 (solute carrier family 36 member 1)
- SLC36A2 (solute carrier family 36 member 2)
- SLC38A1 (solute carrier family 38 member 1)
- SLC38A2 (solute carrier family 38 member 2)
- SLC38A3 (solute carrier family 38 member 3)
- SLC38A4 (solute carrier family 38 member 4)
- SLC38A5 (solute carrier family 38 member 5)
- SLC3A1 (solute carrier family 3 member 1)
- SLC3A2 (solute carrier family 3 member 2)
- SLC43A1 (solute carrier family 43 member 1)
- SLC43A2 (solute carrier family 43 member 2)
- SLC5A12 (solute carrier family 5 member 12)
- SLC6A11 (solute carrier family 6 member 11)
- SLC6A12 (solute carrier family 6 member 12)
- SLC6A13 (solute carrier family 6 member 13)
- SLC6A14 (solute carrier family 6 member 14)
- SLC6A15 (solute carrier family 6 member 15)
- SLC6A18 (solute carrier family 6 member 18)
- SLC6A19 (solute carrier family 6 member 19)
- SLC6A20 (solute carrier family 6 member 20)
- SLC6A6 (solute carrier family 6 member 6)
- SLC7A1 (solute carrier family 7 member 1)
- SLC7A10 (solute carrier family 7 member 10)
- SLC7A14 (solute carrier family 7 member 14)
- SLC7A2 (solute carrier family 7 member 2)
- SLC7A3 (solute carrier family 7 member 3)
- SLC7A4 (solute carrier family 7 member 4)
- SLC7A5 (solute carrier family 7 member 5)
- SLC7A8 (solute carrier family 7 member 8)
